Organism: Bos taurus
Source: Gene Ontology annotations
Aspect: biological process
Evidence codes: IBA biological aspect of ancestor; IEA electronic annotation; ISS sequence or structural similarity

Genes annotated directly (4):
- RTN4 (reticulon 4): involved in, IBA; IEA
- ATL1 (atlastin GTPase 1): involved in, ISS; IEA
- ATL3 (atlastin GTPase 3): involved in, IEA
- ATL2 (atlastin GTPase 2): involved in, IEA

GO term: endoplasmic reticulum tubular network membrane organization
A process that is carried out at the cellular level which results in the assembly, arrangement of constituent parts, or disassembly of the endoplasmic reticulum (ER) tubular network membrane.
Identifier: GO:1990809
Parent terms: is a endoplasmic reticulum tubular network organization; is a endoplasmic reticulum membrane organization
